cellular response to epidermal growth factor stimulus
Macaca mulatta, Gene Ontology annotations

Any process that results in a change in state or activity of a cell (in terms of movement, secretion, enzyme production, gene expression, etc.) as a result of an epidermal growth factor stimulus.

Identifier: GO:0071364
Synonyms: cellular response to EGF stimulus
Parent terms: is a response to epidermal growth factor; is a cellular response to growth factor stimulus
Aspect: biological process
Evidence codes: IBA biological aspect of ancestor; IEA electronic annotation; ISS sequence or structural similarity

Genes annotated directly (5):
- EGFR (epidermal growth factor receptor): involved in, ISS
- GAREM1 (GRB2 associated regulator of MAPK1 subtype 1): involved in, IBA; IEA
- MED1 (mediator complex subunit 1): involved in, IEA; ISS
- PDE8A (phosphodiesterase 8A): involved in, IEA; IBA
- SOX9 (SRY-box transcription factor 9): involved in, IEA; ISS

Genes annotated directly: involved in, IEA (22):
KNSTRN, IQGAP1, BAG4, FOXC1, VIL1, PTPN11, PLCG1, PTPN12, ERBB2, DUSP3, BLOC1S6, DUSP22, SYAP1, ZFP36L2, ZFP36, SNAI2, INPP5K, PDPK1, ZPR1, AKT1, MARS1, ZFP36L1
